Organism: Drosophila melanogaster
Source: FlyEnrichr library GO Biological Process GeneRIF Predicted zscore
Set type: genes predicted for the term from their co-expression with genes already linked to it

Genes (53):
- Blm (Bloom syndrome helicase)
- Nup358 (Nucleoporin 358kD)
- gwl (greatwall)
- Larp7 (La related protein 7)
- PolD1 (DNA polymerase delta subunit 1)
- Girdin (girdin)
- Klp10A (Kinesin-like protein at 10A)
- CoRest (CoRest)
- H (Hairless)
- CycE (Cyclin E)
- dx (deltex)
- rin (rasputin)
- del (deadlock)
- Acf (ATP-dependent chromatin assembly factor large subunit)
- Gem3 (Gemin 3)
- Grip71 (Grip71)
- msl-1 (male-specific lethal 1)
- yem (yemanuclein)
- Marcal1 (Marcal1)
- spd-2 (spindle defective 2)
- hang (hangover)
- nopo (no poles)
- Klp67A (Kinesin-like protein at 67A)
- Pcl (Polycomblike)
- CycD (Cyclin D)
- srl (spargel)
- asp (abnormal spindle)
- Mcm2 (Minichromosome maintenance 2)
- ADD1 (ADD domain-containing protein 1)
- woc (without children)
- rig (rigor mortis)
- tws (twins)
- CycA (Cyclin A)
- Nup154 (Nucleoporin 154kD)
- Fs(2)Ket (Female sterile (2) Ketel)
- mus101 (mutagen-sensitive 101)
- Cenp-C (Centromeric protein-C)
- feo (fascetto)
- nito (spenito)
- Hira (hira)
- mu2 (mutator 2)
- Mps1 (Monopolar spindle 1)
- E(bx) (Enhancer of bithorax)
- elg1 (enhanced level of genomic instability 1)
- dup (double parked)
- Bub1 (Bub1 kinase)
- Rbf (Retinoblastoma-family protein)
- phr6-4 ((6-4)-photolyase)
- Set8 (SET domain containing 8)
- Capr (Caprin)
- Ranbp21 (Ranbp21)
- Sas-4 (Spindle assembly abnormal 4)
- dco (discs overgrown)

Gene set: male meiotic nuclear division (GO:0007140)
